autosomal dominant hyper-IgE syndrome 1 with recurrent infections
Caenorhabditis elegans, Alliance of Genome Resources disease annotations

A hyper IgE syndrome that has material basis in heterozygous mutation in the STAT3 gene on chromosome 17q21.

Identifier: DOID:3261
Synonyms: autosomal dominant HIES; Buckley syndrome; HIES1; hyper IgE recurrent infection syndrome 1; hyper-IgE recurrent infection syndrome 1, autosomal dominant; hyper-IgE recurrent infection syndrome, autosomal dominant
Parent terms: is a autosomal dominant disease; is a hyper IgE syndrome
Evidence codes: IEA electronic annotation

Associated genes (1):
- sta-1 (Signal transducer and activator of transcription 1): implicated via orthology, IEA based on STAT3 (Hsa), Stat3 (Mmu)
